Organism: Mus musculus
Source: Gene Ontology annotations
Aspect: biological process
Evidence codes: IBA biological aspect of ancestor; IDA direct assay; IEA electronic annotation; IMP mutant phenotype; ISO sequence orthology; ISS sequence or structural similarity

Genes annotated directly (12):
- Pla2g4a (phospholipase A2, group IVA (cytosolic, calcium-dependent)): involved in, IMP PMID:9403693; ISS; IEA; ISO
- Pla2g5 (phospholipase A2, group V): involved in, ISS; ISO
- Pla2g7 (phospholipase A2, group VII (platelet-activating factor acetylhydrolase, plasma)): involved in, ISS; IEA; ISO
- Pla2g6 (phospholipase A2, group VI): involved in, ISS; IEA; ISO
- Enpp2 (ectonucleotide pyrophosphatase/phosphodiesterase 2): involved in, IDA PMID:21240269; IBA; ISO; IEA
- Plb1 (phospholipase B1): involved in, ISO; IEA
- Pla2g15 (phospholipase A2, group XV): involved in, IDA PMID:16837646; IMP PMID:16880524; IDA PMID:17626977
- Pnpla8 (patatin-like phospholipase domain containing 8): involved in, IEA; ISO
- Pla2g10 (phospholipase A2, group X): involved in, IEA; ISO
- Gdpd3 (glycerophosphodiester phosphodiesterase domain containing 3): involved in, IDA PMID:25528375
- Pnpla7 (patatin-like phospholipase domain containing 7): involved in, IDA PMID:28887301
- Pnliprp2 (pancreatic lipase-related protein 2): involved in, ISS; ISO

GO term: phosphatidylcholine catabolic process
The chemical reactions and pathways resulting in the breakdown of phosphatidylcholines, any of a class of glycerophospholipids in which the phosphatidyl group is esterified to the hydroxyl group of choline.
Identifier: GO:0034638
Synonyms: phosphatidylcholine breakdown; phosphatidylcholine catabolism; phosphatidylcholine degradation
Parent terms: is a phosphatidylcholine metabolic process; is a glycerophospholipid catabolic process
